Organism: Drosophila melanogaster
Source: FlyBase phenotype annotations (phenotypic class, or the anatomical structure affected)

Genes whose perturbation gives this phenotype (4):
- Gr22e (Gustatory receptor 22e): Gr22e<LL05566> PMID:35346814
- Gr98a (Gustatory receptor 98a): Gr98a<1> PMID:35346814
- Gr9a (Gustatory receptor 9a): Gr9a<1> PMID:35346814
- Ir56b (Ionotropic receptor 56b): Ir56b<MB09950> PMID:35294865

Further genes annotated to more specific terms (27):
Ir94f, gustA, gustB, Gr8a, Ir76b, ppk28, Kap3, Obp49a, Gr39b, Ir7g, alka, Ir7c, Gr64a, Gr22f, Ir7a, Ir25a, Gr5a, Gr33a, Gr32a, Galphao, Poxn, TrpA1, Ir51b, Gr59c, Ir67a,
trpl, OtopLa

Phenotype: adult labellum sensillum
Any sensillum (FBbt:00007152) that is part of some labellum (FBbt:00004531).
Identifier: FBbt:00004161
Synonyms: adult labellar taste sensillum
Parent terms: is a labial sensillum; is a adult head sensillum; part of labellum
Child terms with annotated genes: labellar taste bristle (31)
